Organism: Homo sapiens
Source: DisGeNET, all sources
Class: Disease or Syndrome; Congenital Abnormality

Score 0.3 or more (1):
CCNQ

Score below 0.1, mostly text-mined (9):
- CYP19A1 (cytochrome P450 family 19 subfamily A member 1)
- CDK10 (cyclin dependent kinase 10)
- CCNL2 (cyclin L2)
- BCL2 (BCL2 apoptosis regulator)
- CASP3 (caspase 3)
- CD36 (CD36 molecule (CD36 blood group))
- ETS2 (ETS proto-oncogene 2, transcription factor)
- STAR (steroidogenic acute regulatory protein)
- COLQ (collagen like tail subunit of asymmetric acetylcholinesterase)

Disease: TOE SYNDACTYLY, TELECANTHUS, AND ANOGENITAL AND RENAL MALFORMATIONS
UMLS: C2678045
